nasopharyngeal neoplasms
Homo sapiens, Harmonizome dataset GAD Gene-Disease Associations

Set type: disease
Association: gene-disease associations curated from genetic association studies
Measurement: genetic association by data aggregation from genome-wide association and other genetic association studies

Genes (40):
- MECOM (MDS1 and EVI1 complex locus)
- IL2 (interleukin 2)
- HP (haptoglobin)
- CYP2E1 (cytochrome P450 family 2 subfamily E member 1)
- TNFRSF19 (TNF receptor superfamily member 19)
- IL16 (interleukin 16)
- MTHFR (methylenetetrahydrofolate reductase)
- IL18 (interleukin 18)
- IL12A (interleukin 12A)
- GSTM1 (glutathione S-transferase mu 1)
- HLA-B (major histocompatibility complex, class I, B)
- GSTT1 (glutathione S-transferase theta 1)
- IFNG (interferon gamma)
- HLA-A (major histocompatibility complex, class I, A)
- CDKN2B (cyclin dependent kinase inhibitor 2B)
- ITGA9 (integrin subunit alpha 9)
- PIK3CA (phosphatidylinositol-4,5-bisphosphate 3-kinase catalytic subunit alpha)
- XRCC1 (X-ray repair cross complementing 1)
- HLA-DQB1 (major histocompatibility complex, class II, DQ beta 1)
- ABCB1 (ATP binding cassette subfamily B member 1)
- ERCC1 (ERCC excision repair 1, endonuclease non-catalytic subunit)
- HLA-DRB1 (major histocompatibility complex, class II, DR beta 1)
- RASA1 (RAS p21 protein activator 1)
- IL27 (interleukin 27)
- CDKN2A (cyclin dependent kinase inhibitor 2A)
- VEGFA (vascular endothelial growth factor A)
- CDH1 (cadherin 1)
- MICA (MHC class I polypeptide-related sequence A)
- IL1B (interleukin 1 beta)
- CD209 (CD209 molecule)
- MDM2 (MDM2 proto-oncogene)
- TNF (tumor necrosis factor)
- BRAF (B-Raf proto-oncogene, serine/threonine kinase)
- TLR3 (toll like receptor 3)
- IL10 (interleukin 10)
- FAS (Fas cell surface death receptor)
- HLA-C (major histocompatibility complex, class I, C)
- TP53 (tumor protein p53)
- FASLG (Fas ligand)
- CXCL8 (C-X-C motif chemokine ligand 8)
